# DNA replication, removal of RNA primer

Organism: Saccharomyces cerevisiae S288C
Source: Gene Ontology annotations
Aspect: biological process
Evidence codes: IBA biological aspect of ancestor; IDA direct assay; IEA electronic annotation; IGI genetic interaction

Removal of the Okazaki RNA primer from the lagging strand of replicating DNA, by a combination of the actions of DNA polymerase, DNA helicase and an endonuclease.

Genes annotated directly (6):
- POL32 (DNA polymerase delta subunit POL32): involved in, IDA PMID:16837458
- RNH201 (ribonuclease H2 catalytic subunit RNH201): involved in, IDA PMID:10567561; IGI with RAD27 PMID:10567561
- RAD27 (multifunctional nuclease RAD27): involved in, IDA PMID:16837458; IDA PMID:36672839; IEA
- POL3 (DNA-directed DNA polymerase delta POL3): involved in, IDA PMID:16837458
- RNH1 (RNA-DNA hybrid ribonuclease): involved in, IBA
- POL31 (DNA-directed DNA polymerase delta subunit POL31): involved in, IDA PMID:16837458

Identifier: GO:0043137
Synonyms: Okazaki initiator RNA removal
Parent terms: is a RNA catabolic process; part of DNA replication
